GO term: vasopressin receptor activity
Species: Drosophila melanogaster
Database: Gene Ontology annotations
Description: Combining with vasopressin to initiate a change in cell activity.
Identifier: GO:0005000
Parent terms: is a G protein-coupled peptide receptor activity
Aspect: molecular function
Evidence codes: IEA electronic annotation

Genes annotated directly (1):
- CCAP-R (Crustacean cardioactive peptide receptor): enables, IEA
